Organism: Homo sapiens
Source: Alliance of Genome Resources disease annotations
Evidence codes: IAGP association of genotype and phenotype

Associated genes (1):
- PEX26 (peroxisomal biogenesis factor 26): implicated, IAGP

Disease: peroxisome biogenesis disorder 7A
A Zellweger syndrome that has material basis in homozygous or compound heterozygous mutation in the PEX26 gene on chromosome 22q11.
Identifier: DOID:0080482
Synonyms: PBD7A; peroxisome biogenesis disorder 7A (Zellweger)
Parent terms: is a peroxisomal biogenesis disorder; is a Zellweger syndrome
